Purine metabolism
Caenorhabditis elegans, WormEnrichr library KEGG 2019

Set type: genes taking part in a curated pathway

Genes (72):
- acy-1 (adenylate cyclase)
- adah-1 (adenosine deaminase)
- adk-1 (Adenosine kinase)
- adsl-1 (Adenylosuccinate lyase)
- adss-1 (Adenylosuccinate synthetase)
- ampd-1 (AMP deaminase)
- aprt-1 (Adenine phosphoribosyltransferase)
- apy-1 (Apyrase apy-1)
- atic-1 (Bifunctional purine biosynthesis protein ATIC;Phosphoribosylaminoimidazolecarboxamide formyltransferase)
- E02H1.6 (Adenylate kinase isoenzyme 6 homolog)
- F38B2.4 (Adenylate kinase isoenzyme 1)
- F38B6.4 (Phosphoribosylglycinamide formyltransferase)
- gcy-1 (Receptor-type guanylate cyclase gcy-1)
- gcy-12 (Receptor-type guanylate cyclase gcy-12)
- gcy-14 (Receptor-type guanylate cyclase gcy-14)
- gcy-15 (Receptor-type guanylate cyclase gcy-15)
- gcy-17 (Receptor-type guanylate cyclase gcy-17)
- gcy-18 (Receptor-type guanylate cyclase gcy-18)
- gcy-2 (pseudo)
- gcy-20 (Receptor-type guanylate cyclase gcy-20)
- gcy-21 (Receptor-type guanylate cyclase gcy-21)
- gcy-23 (Receptor-type guanylate cyclase gcy-23)
- gcy-28 (Receptor-type guanylate cyclase gcy-28)
- gcy-3 (Guanylate cyclase;Receptor-type guanylate cyclase gcy-3)
- gcy-31 (Soluble guanylate cyclase gcy-31;guanylate cyclase)
- gcy-32 (Soluble guanylate cyclase gcy-32)
- gcy-33 (Soluble guanylate cyclase gcy-33;guanylate cyclase)
- gcy-34 (Soluble guanylate cyclase gcy-34)
- gcy-35 (Guanylate cyclase domain-containing protein;Soluble guanylate cyclase gcy-35)
- gcy-36 (Soluble guanylate cyclase gcy-36)
- gcy-5 (Receptor-type guanylate cyclase gcy-5)
- gcy-8 (Receptor-type guanylate cyclase gcy-8)
- gmpr-1 (GMP reductase)
- gmps-1 (putative GMP synthase)
- guk-1 (guanylate kinase)
- hap-1 (Inosine triphosphate pyrophosphatase)
- hprt-1 (Hypoxanthine phosphoribosyltransferase)
- let-754 (Adenylate kinase)
- mig-23 (Nucleoside-diphosphatase mig-23)
- ndk-1 (Nucleoside diphosphate kinase)
- ndx-4 (Bis(5'-nucleosyl)-tetraphosphatase)
- ndx-6 (Putative nudix hydrolase 6)
- ntfc-1 (Cytosolic purine 5'-nucleotidase)
- pacs-1 (Phosphofurin acidic cluster sorting protein 2)
- pde-1 (Phosphodiesterase;putative 3',5'-cyclic phosphodiesterase pde-1)
- pde-2 (putative 3',5'-cyclic phosphodiesterase pde-2)
- pde-3 (Phosphodiesterase;putative 3',5'-cyclic phosphodiesterase pde-3)
- pde-4 (Phosphodiesterase;putative 3',5'-cyclic-AMP phosphodiesterase pde-4)
- pde-5 (putative 3',5'-cyclic phosphodiesterase pde-5)
- pde-6 (Phosphodiesterase;putative 3',5'-cyclic phosphodiesterase pde-6)
- pdl-1 (Phosphodiesterase delta-like protein)
- pfas-1 (putative phosphoribosylformylglycinamidine synthase)
- pgm-1 (phosphoglucomutase (alpha-D-glucose-1,6-bisphosphate-dependent))
- pgm-2 (PGM_PMM_I domain-containing protein;Phosphoglucomutase-2)
- pnp-1 (Purine nucleoside phosphorylase)
- ppat-1 (Amidophosphoribosyltransferase)
- pps-1 (Sulfate adenylyltransferase)
- prps-1 (ribose-phosphate diphosphokinase)
- pyk-1 (Pyruvate kinase)
- pyk-2 (Pyruvate kinase)
- R05G6.5 (Uroporphyrinogen-III synthase)
- R09H10.3 (putative 5-hydroxyisourate hydrolase R09H10.3)
- rnr-1 (Ribonucleoside-diphosphate reductase large subunit)
- rnr-2 (Ribonucleoside-diphosphate reductase small chain)
- T22D1.3 (CBS domain-containing protein;Inosine-5'-monophosphate dehydrogenase)
- uda-1 (Nucleoside-diphosphatase uda-1)
- xdh-1 (xanthine dehydrogenase)
- Y10G11A.1 (5'-nucleotidase)
- ZK563.7 (Apyrase)
- ZK673.2 (putative adenylate kinase isoenzyme ZK673.2)
- ZK697.8 (putative 5-hydroxyisourate hydrolase ZK697.8)
- ZK909.3 (Guanosine-3',5'-bis(diphosphate) 3'-pyrophosphohydrolase MESH1)
